Organism: Gallus gallus
Source: Gene Ontology annotations
Aspect: biological process
Evidence codes: IBA biological aspect of ancestor; IEA electronic annotation

Genes annotated directly (3):
- CLCNKB: involved in, IEA; IBA
- CLCN1: involved in, IEA; IBA
- BSND (Bartter syndrome, infantile, with sensorineural deafness (Barttin)): involved in, IEA; IBA

Genes annotated directly: involved in, IBA (7):
SLC12A7, SLC12A5, SLC12A4, SLC12A3, SLC12A1, CLIC5, SLC12A2

Genes annotated directly: involved in, IEA (34):
ANO1, CFTR, CLCA2, CLCN2, CLCN3, CLCN4, CLCN5, CLCN6, CLCN7, CLIC3, CLNS1A, GABRA1, GABRA2, GABRA4, GABRA5, GABRA6, GABRE, GABRG1, GABRG2, GABRG3, GLRA1, GLRA2, GLRA3, GLRB, LOC421108,
P2RX5, PACC1, SLC26A6, SLC26A8, SLC26A9, SLC4A1, SLC5A8, SLC6A14, TTYH3

Further genes annotated to more specific terms (48):
- A0A8V0ZXX8
- ANO10 (anoctamin 10)
- ANO4 (anoctamin 4)
- ANO6 (anoctamin 6)
- ANO8 (anoctamin 8)
- ANO9 (anoctamin 9)
- BEST1 (bestrophin 1)
- BEST3 (bestrophin 3)
- BEST4 (bestrophin 4)
- CLCC1
- CLIC2
- CLIC6
- GABRA3 (gamma-aminobutyric acid type A receptor alpha3 subunit)
- GABRB2 (gamma-aminobutyric acid type A receptor beta2 subunit)
- GABRB3 (gamma-aminobutyric acid type A receptor beta3 subunit)
- GABRD (gamma-aminobutyric acid type A receptor delta subunit)
- GABRP (gamma-aminobutyric acid type A receptor pi subunit)
- GABRQ (gamma-aminobutyric acid (GABA) A receptor, theta)
- GABRR1 (gamma-aminobutyric acid type A receptor rho1 subunit)
- GABRR2 (gamma-aminobutyric acid type A receptor rho2 subunit)
- GABRR3 (gamma-aminobutyric acid type A receptor rho3 subunit)
- KCNK7 (potassium two pore domain channel subfamily K member 7)
- LOC100859549 (sulfate transporter-like)
- LOC428967 (gamma-aminobutyric acid receptor subunit pi-like)
- LRRC8A (leucine rich repeat containing 8 VRAC subunit A)
- MFSD8 (major facilitator superfamily domain containing 8)
- OCA2 (OCA2 melanosomal transmembrane protein)
- P2RY4 (pyrimidinergic receptor P2Y4)
- SLC12A8 (solute carrier family 12 member 8)
- SLC12A9 (solute carrier family 12 member 9)
- SLC1A1 (solute carrier family 1 member 1)
- SLC1A3 (solute carrier family 1 member 3)
- SLC1A4 (solute carrier family 1 member 4)
- SLC25A14 (solute carrier family 25 member 14)
- SLC26A1 (solute carrier family 26 member 1)
- SLC26A11 (solute carrier family 26 member 11)
- SLC26A2 (solute carrier family 26 member 2)
- SLC26A3 (solute carrier family 26 member 3)
- SLC26A4 (solute carrier family 26 member 4)
- SLC26A5 (solute carrier family 26 member 5)
- SLC26A7 (solute carrier family 26 member 7)
- SLC4A2 (solute carrier family 4 member 2)
- SLC4A3 (solute carrier family 4 member 3)
- SLC4A8 (solute carrier family 4 member 8)
- SLC4A9 (solute carrier family 4 member 9)
- SLC6A1 (solute carrier family 6 member 1)
- SLC6A2 (solute carrier family 6 member 2)
- TTYH1 (tweety family member 1)

GO term: chloride transport
The directed movement of chloride into, out of or within a cell, or between cells, by means of some agent such as a transporter or pore.
Identifier: GO:0006821
Parent terms: is a monoatomic anion transport; is a inorganic anion transport
Child terms with annotated genes: transepithelial chloride transport (5); chloride transmembrane transport (85)
